Organism: Homo sapiens
Source: miEAA, miRPathDB GO Biological process mature

microRNAs (1):
- hsa-miR-21-5p

microRNA set: negative regulation of MyD88-independent toll-like receptor signaling pathway
